# Regulatory T (Treg) cell, Bone marrow

Organism: Homo sapiens
Source: CellMarker 2.0
Tissue: Bone marrow
Condition: normal

Marker genes (5):
- CCR4 (C-C motif chemokine receptor 4): experiment (PMID 21338515)
- CCR6 (C-C motif chemokine receptor 6): experiment (PMID 21338515)
- CD4 (CD4 molecule): experiment (PMID 22016675)
- FOXP3 (forkhead box P3): experiment (PMID 22016675)
- IL2RA (interleukin 2 receptor subunit alpha): reported as CD25; experiment (PMID 22016675)

Cell Ontology: CL:0000815
Papers: Reduced immunomodulation potential of bone marrow-derived mesenchymal stem cells induced CCR4+CCR6+ Th/Treg cell subset imbalance in ankylosing spondylitis. Arthritis research & therapy 2011 (PMID 21338515) | CD4+CD25highFoxP3+ regulatory T-cells in hematologic diseases. The Korean journal of laboratory medicine 2011 (PMID 22016675)
